Set: PMC8101445-mbc-32-475-s003.xlsx-HEK AGK-KO AGK WT Or G126E-Gene Names EPHA3
Species: Homo sapiens
Database: Enrichr library Rummagene kinases
Study: PMC8101445
Set type: gene sets mined from supplementary tables of open-access papers
Resource: https://rummagene.com/

Genes (824):
COQ8A, ATPAF1, AFG1L, MTX1, NDUFAF3, THNSL1, ROMO1, MRPS9, ATP5IF1, BPHL, SLC30A9, LACTB, DAP3, ACOT13, MAOA, L2HGDH, MPST, MFN1, PNPLA8, POLDIP2, HADHA, COMTD1, MRPL11, COX7C, LYRM2,
MRPS18C, SCO2, NUDT8, NDUFB4, PACSIN2, SDR39U1, RPUSD4, TSFM, RAB24, SDHD, ACLY, AKAP1, IDH3A, DHODH, SLC25A11, MCU, NME3, DBI, METTL15, RAB11FIP5, SLC25A33, AGK, PXMP2, POLG, NIPSNAP2,
RAB35, FAM185A, SLC25A24, MFN2, COQ8B, ECH1, ACADVL, SQOR, MTHFS, PPAT, ACSS1, MTO1, FAM162A, ABCD3, SLC25A30, TOMM7, SPTLC2, SLC37A4, COMT, NLRX1, TRUB2, GADD45GIP1, MTFR1L, POLG2, SUCLA2,
MGME1, DHRS1, AKR7A3, RSAD1, MPC1, RMDN3, ACAD11, MTX2, NCEH1, UQCRHL, GSR, MRPS18A, ATP5PB, TOMM70, CRYZ, TRIAP1, PHB2, MTFMT, BID, SDHAF1, MRPL45, HMGCL, NDUFAB1, COX20, SOD2,
RHOT2, RIDA, COQ10B, HSD17B10, ATAD3C, DNAJC19, PITRM1, COQ4, SUCLG2, MCUB, MRPL43, COX5B, TFB2M, HTRA2, HADH, ACO2, QTRT1, ACAD9, TMEM205, PNPT1, BLTP2, MRPS11, COX7A2, MRPL36, GOLPH3,
CLPX, NDUFA5, MT-ND4, LONP1, OCIAD2, MRPL44, SYNJ2BP, MCAT, PDP2, ME1, SAMM50, MICOS13, PDPR, NT5DC2, STOML2, FDX2, GLDC, AASS, SPG7, ATIC, SDHAF3, MRPS7, SHMT2, MRPL13, CHCHD6,
GRPEL2, NDUFB5, NDUFAF2, MTG2, MTIF2, ACSF3, ERAL1, ABCF2, MRPL18, PET100, MCCC1, TIMMDC1, DNM1L, ALDH5A1, NDUFS4, TXNRD2, SLC16A1, MACROD1, MRPS15, SOD1, GUF1, GLRX5, NDUFS5, PUS1, UQCRB,
NDUFA6, BCAT2, MLYCD, CAT, PRXL2A, ARF5, PCCB, MRPS25, DHX30, MRPL12, PMPCA, CYB5B, FOXRED1, ECSIT, DLD, TOMM20, FKBP8, TMEM11, SDHA, TYSND1, ADCK2, NIT1, CKMT1A, HIBADH, COQ6,
FECH, AARS2, NNT, MRPL24, YBEY, PTGR3, PDK3, PRDX4, MRPS28, CMC2, MTFP1, IDE, ALDH3A2, MRPL57, PMPCB, VDAC2, ABCB8, TIMM29, NGRN, LARS2, AFG3L2, TMEM126B, VWA8, VDAC3, PCK2,
RMND1, LYRM4, TXNDC12, ETFB, SLC25A19, SSBP1, STX17, TEFM, PLPBP, ATP5PD, ABCB10, GPD2, CLYBL, MT-ATP8, ABAT, MDH1, TOMM22, QRSL1, TIMM9, ALDH6A1, GFER, HDHD3, GTPBP10, DMAC2L, ECI1,
PRDX5, TUFM, CCDC127, TRIT1, MGST1, ATP5MF, CLPB, VDAC1, MTRF1, SLC25A32, MRPS17, RARS1, UQCR10, MTFR1, MRPL14, CMC4, MSRB2, MRPL58, HAGH, SCO1, DTYMK, MIMS1, RNASEH1, PRDX2, NDUFB11,
THG1L, ISCU, ATP5MGL, AK3, NDUFA11, NDUFB9, HIGD2A, PDHB, COQ7, ATP5F1B, LIAS, NDUFAF5, MRPS35, KARS1, METTL17, MRPL30, MT-CO3, ATP5F1C, NDUFB1, NLN, MRPS2, LYPLA1, COX8A, AKR7A2, NARS2,
AK2, NDUFB8, NDUFB2, DDX28, ISOC2, TIMM8B, NDUFS8, LACTB2, MRPS12, ETFA, SLC25A46, CHCHD5, TTC19, PTCD2, ACSS3, SFXN2, AK6, AKR7L, NDUFAF7, RPL35A, MRPL9, PGAM5, MMAB, OMA1, ACP6,
PYCR2, TRMU, NDUFAF6, PARK7, NDUFS2, RHOT1, ISCA2, COX5A, PUSL1, LONP2, HEBP1, HSDL1, TMEM65, PDHX, COQ9, MRPS27, MRPL37, SUPV3L1, TWNK, NFU1, COA5, CYB5R3, ALAS1, ATP5PF, SLC25A44,
FTH1, SLC25A15, BCL2L13, OSGEPL1, PDK1, ECI2, COX7A2P2, HIGD2B, SLC25A21, TIMM10, FASTKD1, NT5DC3, MCCC2, DNAJC11, PDE12, RPS18, UQCC1, MT-ND3, DARS2, FASTKD4, ATP5F1A, ACSF2, MRPL41, DNAJA3, LETM1,
FASTKD3, MAVS, MRPL53, MRPL22, TFAM, PRDX6, MTPAP, BCKDHA, IMMT, NUDT5, LYRM1, UQCC4, AK4P3, DUT, ABCB6, LAMC1, TFB1M, NUCB2, GCSH, CMC1, FUNDC2, COQ3, TARS1, MTERF4, RCC1L,
MRPL55, DBT, ACADM, PRDX3, ATP5PO, RARS2, FAHD2A, MRPL52, HINT1, MRPL4, ACAA2, GTPBP3, HINT3, UQCRC1, OXCT1, BAX, SLC25A25, FAHD1, APOOL, WARS2, TMLHE, GSTO1, ALDH7A1, SARS2, NDUFB3,
PTCD3, ACACA, MRM2, SFXN3, UQCC2, CHCHD7, PTGES2, MRPS30, EXOG, FAHD2B, MRPL27, MGST3, MICU2, COX7A2L, CHDH, LYRM7, GOT2, MARS2, CLPP, ATPAF2, GRSF1, SLIRP, HSPA9, CHCHD10, HSD17B8,
CBR3, RMDN1, FLAD1, STOM, NSUN4, MTRF1L, CHCHD4, COX18, APOO, COA7, ACOX1, ATP5MG, NDUFA9, PYCR1, DLST, NDUFB10, CCT7, MRPL15, MRPS23, ALDH2, NDUFAF4, YARS2, PDP1, NDUFA13, PI4KA,
FARS2, ISCA1, LETMD1, MRPL1, GRPEL1, CARS2, ALDH1B1, ALDH18A1, MRPL47, PDSS1, TXNRD1, SUCLG1, ATAD3A, MPC2, TARS2, NDUFB6, MRPL46, KGD4, ARMC10, NUBPL, MRM1, METTL15P1, TIMM10B, SDHC, MRPS18B,
MDH2, NDUFV3, RNH1, MMUT, PCCA, MRPL34, COXFA4, ACSL1, TAMM41, NDUFC1, PDHA1, COASY, MRPL17, MRPS14, TMEM126A, NDUFA2, CISD1, PAICS, RPS15A, PTRH2, SUOX, TOP3A, SPRYD4, NDUFA10, POLRMT,
ABCB7, NDUFS1, MTCH1, MRPL21, CHCHD3, OXA1L, IDH1, PTCD1, NFS1, GHITM, SIRT5, TIMM17B, PDK2, GPX1, TRNT1, ACADSB, MRPL42, FASN, MTRES1, GUK1, DCXR, HINT2, MICU1, MRPS16, RDH11,
KYAT3, TXN2, NADK2, NIPSNAP3A, FDPS, GPT2, MYG1, NDUFS3, PPIF, MRPL2, ALDH9A1, ATP5ME, SFXN4, MRPL16, TACO1, OCIAD1, D2HGDH, DHRS7B, HSD17B4, HCCS, GLOD4, GFM2, MRPL35, MRPS33, PARL,
MRPS10, CISD2, HK2, SIRT3, PARS2, DMAC2, OXNAD1, NDUFB7, IVD, PAM16, HDHD5, ECHDC1, LYPLAL1, IDH3B, FDX1, PREPL, MRPL48, FIS1, XPNPEP3, ELAC2, IARS2, TDRKH, CPT2, MTHFD1L, ACSL4,
ATP5MK, OAT, RPS14, MSRB3, COX15, TOMM5, BLOC1S1, SLC25A13, ALDH4A1, MRPL19, CYB5A, NAXE, CYCS, NOA1, NDUFS6, MT-CO2, RDH14, SLC25A5, NIPSNAP1, ECHS1, PRORP, MRPL50, SLC25A4, MRS2, BAK1,
MIX23, HSDL2, PHB1, MRPL51, ABCF2-H2BK1, UQCRC2, MPV17, GLS, MRPS34, AIFM1, SLC25A12, CCDC51, MT-ND1, PCBD2, CHCHD1, PDSS2, MSRA, HSPD1, PISD, MRPS31, MTIF3, MRPL20, OXLD1, MRPS22, TOMM34,
SMDT1, MRPS24, TIMM44, FASTKD2, ENDOG, ACAT1, NDUFA7, NIT2, THEM4, RPL10A, ATP5F1D, TPI1, CKMT1B, IDH3G, SCCPDH, TIMM17A, TIMM50, MCUR1, TIMM13, GTPBP6, MTHFD2, CS, AURKAIP1, OGDH, NUDT19,
MRPS6, NDUFA12, NIPSNAP3B, COX6A1, LRPPRC, MRPS26, QDPR, ALKBH1, RTN4IP1, GFM1, MRPL40, RPUSD3, COQ5, TRMT1, GCAT, TOMM40, TMEM70, MRPL38, UQCRH, COX19, OXSM, MRPL32, MUL1, SLC25A10, MRRF,
MTERF1, MRM3, PPA2, MIMS2, EMC2, TOMM40L, MRPS5, ATXN2, GSTK1, ETHE1, ACAD10, BOLA3, NUDT9, DHCR24, COX6C, HTATIP2, SFXN1, ETFDH, SLC25A16, DHTKD1, TIMCC, DCAKD, COA4, BCKDHB, CPOX,
TST, MRPL39, CRLS1, BCS1L, MRPS21, COX17, HADHB, MTHFD1, ACAD8, DIABLO, MRPL54, GATC, DLAT, NDUFV2, MTCH2, MFF, RPL34, OPA3, TIMM8A, MT-CO1, AK4, NDUFA8, ALDH1L2, NDUFAF1, SND1,
MIPEP, COX11, LDHB, ABHD10, MRPL3, MRPL28, GDAP1, MTG1, CBR4, MRPL49, GPX4, FXN, P4HB, C1QBP, SLC25A1, COA6, NDUFV1, FDXR, HIBCH, PLGRKT, MRPL33, NDUFS7, COX6B1, MRPL10, RDH13,
YME1L1, NME4, REXO2, GCDH, RBFA, UQCRQ, ATAD3B, ABHD11, TRMT10C, COA3, MECR, HSPE1, SLC25A3, PNPO, DDAH1, TIMM21, ACAA1, PPTC7, SPR, COX4I1, ACADS, GAPDH, HK1, BCKDK, AUH,
SLC25A17, SNAP29, SURF1, HSCB, SLC25A20, MALSU1, FKBP10, ATP5MJ, METTL8, GRHPR, NDUFA3, SDHB, MIEF1, PSMA6, FASTKD5, ARG2, ATAD1, ACOT9, AGPAT5, MRPL23, EARS2, IBA57, IDH2, CLIC4
